# rixosome complex

Organism: Dictyostelium discoideum
Source: Gene Ontology annotations
Aspect: cellular component
Evidence codes: IBA biological aspect of ancestor

A conserved RNA endonuclease complex required for spreading and epigenetic inheritance of heterochromatin. The rixosome contains six unique subunits: three structural subunits (Crb3, Rix1, and Ipi1) which form the core of the complex, and three catalytic subunits (the endonuclease Las1, the polynucleotide kinase Grc3, and the AAA-type ATPase Mdn1), which are involved in the processing of ribosomal RNA precursors. All subunits are essential for viability and are conserved from yeast to mammals, including humans.

Genes annotated directly (1):
- wdr18 (WD40 repeat-containing protein): part of, IBA

Identifier: GO:0120330
Parent terms: is a endoribonuclease complex
